Organism: Rattus norvegicus
Source: Alliance of Genome Resources disease annotations
Evidence codes: IEA electronic annotation; IEP expression pattern

Associated genes (5):
- Abcc2 (ATP binding cassette subfamily C member 2): implicated via orthology, IEA based on ABCC2 (Hsa)
- Abcc3 (ATP binding cassette subfamily C member 3): marker, IEP PMID:14731123
- Rdx (radixin): implicated via orthology, IEA based on Rdx (Mmu)
- Slco1a1 (solute carrier organic anion transporter family, member 1a1): marker, IEP PMID:14731123
- Slco1a4 (solute carrier organic anion transporter family, member 1a4): marker, IEP PMID:14731123

Disease: Dubin-Johnson syndrome
A bilirubin metabolic disorder that involves elevated levels of unconjugated bilirubin without elevation of liver alanine transaminase and aspartate transaminase enzymes as a result of the deficient ability of hepatocytes to secrete conjugated bilirubin into the bile.
Identifier: DOID:12308
Synonyms: ABCC2-RELATED CONDITION; ABCC2-RELATED DISORDERS; chronic idiopathic jaundice; chronic idiopathic jaundices; DJS; HBLRDJ
Parent terms: is a neonatal jaundice; is a Hereditary Hyperbilirubinemia
